# ZNF704 (zinc finger protein 704)

Organism: Homo sapiens
Source: ChEA3 tissue library, all tissues
Content: genes co-expressed with the factor in samples of this tissue

Co-expressed genes (300):
PTPRD, PLXNA2, RORB, KIF1B, AGAP1, SETBP1, SYNE2, DCHS1, RBFOX2, ANK2, CLASP2, MTCL2, HECTD4, AMER2, FAT3, WNK2, NCAM1, ARHGAP21, BMPR2, FAT4, PRRC2B, KALRN, AFDN, DST, POU3F2,
TTC3, RP11-124L9.2, CELSR3, VSX2, ATP8A2, AKT3, PCLO, TCF4, NBEA, PANK3, ADGRL3, CCDC14, SORBS2, KLHL24, WDFY3, ROBO2, ARHGEF12, ZMIZ1, FAM168A, ILDR2, STOX2, MACF1, SPTBN1, TAOK1, MAP2,
DMD, TENM4, DCX, GUCY1A2, NEO1, ADGRB3, LGR4, PTPRS, RERE, CHD7, KIDINS220, SATB2, MPDZ, BAZ2B, PLXNA4, SCN3A, TMTC2, CEP170, TULP4, BLTP1, ZNF532, ALMS1, NRXN1, TRIM2, KMT2A,
PPP1R12B, SOX11, AGPAT4, ZNF664, PCM1, ABI2, ZBTB18, AKAP6, TUB, DNAAF9, STARD9, ATP9A, INTU, GPR50, NF1, ADAM22, NFASC, CHD6, KIAA1549, DCLK1, POGZ, SPTAN1, RALGAPA1, MYT1L, CUX2,
LRP6, PCDH7, KIF26B, CSRNP3, ZYG11B, PAFAH1B1, REV3L, AKAP9, PKD1, CRACD, CTNNA3, LIFR, YLPM1, AMOTL1, PBX1, CACNA1B, PPFIA2, GTF2I, AFF4, QKI, PGAP1, SORBS1, NUMA1, CAMSAP2, FSIP2,
PNMA2, RP3-403A15.5, SYT11, MCF2L, SEPTIN3, CDK5R1, PDZRN3, AUTS2, KIF21A, DIP2C, CLVS2, CRYBG3, TOP2B, SESTD1, MAP1B, CACNA2D1, CACNA1A, DPYSL3, CLASP1, NKTR, C14orf132, KIAA0408, RPAP2, HIPK2, DYNC1H1,
NCOA6, SLAIN1, BSN, GARNL3, DYNC1LI2, MYORG, POU3F3, SDK1, ARHGAP35, ADGRL2, TRMT9B, CTNND2, RNF144A, IGSF3, APC, DDX17, VANGL2, SLC4A8, TNKS, MAB21L1, PRR36, PPM1L, DLG2, SBK1, ADCY1,
ZBTB10, ZBTB20, RUFY3, NSG2, FMNL2, NEURL1B, MAGI1, PHLDB1, LONRF2, ZNF462, SRGAP3, NEUROD4, FRK, ZNF519, TCAF1, ITSN1, KIF1A, SECISBP2L, CBX5, ARHGAP32, RC3H2, LSAMP, DENND2A, RABGAP1, DPYSL5,
CSMD2, NEBL, DCLK2, FLRT2, MTCL3, TMEM178B, GNAO1, LRRC37A4P, MICAL3, NAV2, CELSR2, NSD2, CHL1, ANKRD36, FUT9, EXOC6B, PLEKHA6, MTUS1, EML1, NEDD4L, SLC25A39P1, MSI2, ZCCHC14, RSF1, ARHGAP5,
KCNQ3, NCKAP1, NRCAM, TMOD2, ROBO1, COL21A1, MAPT, CCDC88A, TRIM44, ARL10, GRIA1, GRP, MN1, UBN2, TET1, ADGRL1, UNC5C, CHRNB2, PSD3, CPLANE1, ARID1B, CNR1, PRDM11, ZFYVE9, MYLK3,
SPTBN2, PHIP, SHPRH, HERC2, GATAD2B, DIP2B, CTNNA2, UNC80, GRIK3, DLGAP1, DAB2IP, NPIPA1, ARNT2, LRP4, VPS13D, NR2F1, CELF3, SCD5, RASAL2, CADPS2, PPP1R9A, TIA1, RAPGEF5, MVB12B, HMCN1,
ANKRD17, SPAG9, ZKSCAN1, RP11-201O14.1, ARHGAP33, ADCY6, SMARCC2, NTAN1P2, TTLL7, ZNF608, RP11-415I12.2, SACS, NRXN3, PIK3R3, ATP9B, SORCS1, CDKL5, DENND5B, PLXNB1, CADPS, PTPRG, SORT1, KLF12, MRTFB, FRYL
